Parathyroid Neoplasms
Homo sapiens, Enrichr library DisGeNET

Set type: genes associated with a disease
Resource: https://www.disgenet.org

Genes (55):
- APC (APC regulator of Wnt signaling pathway)
- ARHGAP24 (Rho GTPase activating protein 24)
- ATRX (ATRX chromatin remodeler)
- BCL2 (BCL2 apoptosis regulator)
- BMI1 (BMI1 proto-oncogene, polycomb ring finger)
- CASR (calcium sensing receptor)
- CCND1 (cyclin D1)
- CDC73 (cell division cycle 73)
- CDKN1B (cyclin dependent kinase inhibitor 1B)
- CDKN2A (cyclin dependent kinase inhibitor 2A)
- CDKN2B (cyclin dependent kinase inhibitor 2B)
- CHGA (chromogranin A)
- CTNNB1 (catenin beta 1)
- CYP27B1 (cytochrome P450 family 27 subfamily B member 1)
- EGFR (epidermal growth factor receptor)
- EPOR (erythropoietin receptor)
- ESR1 (estrogen receptor 1)
- EZH2 (enhancer of zeste 2 polycomb repressive complex 2 subunit)
- FRS2 (fibroblast growth factor receptor substrate 2)
- HDAC1 (histone deacetylase 1)
- HIC1 (HIC ZBTB transcriptional repressor 1)
- HPT (hypoparathyroidism)
- LRP5 (LDL receptor related protein 5)
- MDM2 (MDM2 proto-oncogene)
- MEN1 (menin 1)
- MKI67 (marker of proliferation Ki-67)
- MMP2 (matrix metallopeptidase 2)
- MRPL28 (mitochondrial ribosomal protein L28)
- MYC (MYC proto-oncogene, bHLH transcription factor)
- NXT1 (nuclear transport factor 2 like export factor 1)
- PRDM2 (PR/SET domain 2)
- PTH (parathyroid hormone)
- QRSL1 (glutaminyl-tRNA amidotransferase subunit QRSL1)
- RAD51 (RAD51 recombinase)
- RASSF1 (Ras association domain family member 1)
- RBP3 (retinol binding protein 3)
- RET (ret proto-oncogene)
- RGS5 (regulator of G protein signaling 5)
- RNASE1 (ribonuclease A family member 1, pancreatic)
- SDHAF2 (succinate dehydrogenase complex assembly factor 2)
- SFRP4 (secreted frizzled related protein 4)
- SLC22A3 (solute carrier family 22 member 3)
- SMAD3 (SMAD family member 3)
- SNAP23 (synaptosome associated protein 23)
- SNAP25 (synaptosome associated protein 25)
- STX1A (syntaxin 1A)
- SUB1 (SUB1 regulator of transcription)
- TBX1 (T-box transcription factor 1)
- TP53 (tumor protein p53)
- TP73 (tumor protein p73)
- TSPO (translocator protein)
- UCHL1 (ubiquitin C-terminal hydrolase L1)
- VAMP1 (vesicle associated membrane protein 1)
- VDR (vitamin D receptor)
- VEGFA (vascular endothelial growth factor A)
